Organism: Mus musculus
Source: miEAA, miRTarBase mature

microRNAs (5):
- mmu-miR-154-5p
- mmu-miR-17-5p
- mmu-miR-324-3p
- mmu-miR-5118
- mmu-miR-872-5p

microRNA set: Gpatch8
